Organism: Homo sapiens
Source: Harmonizome dataset NURSA Protein Complexes
Set type: protein complex
Association: protein-protein complex associations by identification of protein in complex recovered using IP-MS
Measurement: protein complex by immuno-precipitation followed by mass spectrometry

Genes (78):
HSPA1L, XIAP, DIABLO, CDC16, HNRNPU, WDR5, ANAPC1, TUBB4B, DCAF1, KCTD3, HNRNPR, RPL7, ACTL6A, SPATA31H1, UPF3B, HSPA5, HDAC1, ANAPC7, HSPB1, LMNA, ANAPC5, DCD, TUBA1B, RPLP0, ARHGEF12,
TUBA3E, RBM39, ACTB, NUCLEOLIN, SHKBP1, RPS27A, CSNK1E, ACTBL2, HNRNPC, U2AF2, HNRNPM, DDB1, DDX5, DSP, EEF1A2, RRP1, MORC2, EIF5B, DSG1, NUMA1, ACTC1, CDC23, ALYREF, SNRNP200, TACC2,
CDC27, RPL6, TARDBP, HSPA9, MDC1, JUP, VIM, SF3B3, DHX9, HSPA8, TUBB, RBBP5, CNOT1, HSPA6, SMARCC2, MATR3, NPM1, SFPQ, TOP2B, UPF2, RPL3, DDX17, HSPA1B, HRNR, PCBP1,
DYNC1H1, TOP2A, RBBP4

Set: BL1571 (ITCH)
